decreased rate of microtubule depolymerization during vegetative growth
Schizosaccharomyces pombe, PomBase single-locus phenotype annotations

A microtubule cytoskeleton organization phenotype observed in the vegetative growth phase of the life cycle in which microtubule depolymerization, i.e. the removal of tubulin dimers from a microtubule, occurs at a lower rate, or speed, than normal.

Identifier: FYPO:0000903
Synonyms: decreased microtubule depolymerization rate during vegetative growth; decreased rate of microtubule depolymerisation during vegetative growth; reduced rate of microtubule depolymerization during vegetative growth
Parent terms: is a abnormal rate of microtubule depolymerization during vegetative growth
Child terms with annotated genes: decreased rate of cytoplasmic microtubule depolymerization during vegetative growth (5); decreased rate of microtubule depolymerization behind moving spindle pole body (1)

Genes whose perturbation gives this phenotype (10):
- alp14 (microtubule polymerase alp14): alp14delta (deletion, microscopy) PMID:33925026
- jnm1 (dynactin complex subunit dynamitin): jnm1delta (deletion, microscopy) PMID:25736293
- klp6 (kinesin-8 family plus-end directed microtubule motor Klp6): klp6delta (deletion, microscopy) PMID:18799626; klp5N/klp6C (fusion_or_chimera, Not assayed or wild type, microscopy) PMID:18799626
- atb2 (tubulin alpha 2): atb2-983 (amino_acid_mutation, Not assayed or wild type, cell growth assay) PMID:16394105
- mal3 (microtubule-binding protein Mal3): mal3-3A (amino_acid_mutation, Not assayed or wild type, Other) PMID:22134091; mal3-Q89R (amino_acid_mutation, Not assayed or wild type, Other) PMID:22134091
- gtb1 (gamma-tubulin): gtb1-93 (amino_acid_mutation, Not assayed or wild type, cell growth assay) PMID:10749926
- arp1 (centractin family actin-like protein Arp1): arp1delta (deletion, microscopy) PMID:25736293
- mug5 (protein mug5): mug5delta (deletion, microscopy) PMID:25736293
- dhc1 (dynein heavy chain, minus-end directed microtubule motor Dhc1): dhc1-P1 (amino_acid_mutation, Not assayed or wild type, microscopy) PMID:25736293
- mmb1 (mitochondrial microtubule binder Mmb1): mmb1delta (deletion, microscopy) PMID:21856157

Further genes annotated to more specific terms (5):
- alp4 (gamma tubulin complex GCP2 subunit Alp4)
- dnm1 (dynamin-related GTPase Dnm1)
- klp8 (kinesin-like protein Klp8)
- pka1 (cAMP-dependent protein kinase catalytic subunit Pka1)
- tea2 (kinesin family plus-end directed microtubule motor Tea2)
